microRNA set: BEND5
Species: Homo sapiens
Database: miEAA, miRTarBase mature

microRNAs (1):
hsa-miR-186-5p
